Gene list: positive regulation of lymphocyte mediated immunity
Species: Homo sapiens
Database: Harmonizome dataset GO Biological Process Annotations 2015
Description: Any process that activates or increases the frequency, rate, or extent of lymphocyte mediated immunity. (Gene Ontology, GO_0002708)
Link: http://amigo.geneontology.org/amigo/term/GO:0002708
Set type: biological process

Genes (65):
- CD28 (CD28 molecule)
- IFNG (interferon gamma)
- EXOSC3 (exosome component 3)
- IL4 (interleukin 4)
- TGFB1 (transforming growth factor beta 1)
- STAT5A (signal transducer and activator of transcription 5A)
- FADD (Fas associated via death domain)
- ZBTB1 (zinc finger and BTB domain containing 1)
- IL1B (interleukin 1 beta)
- LAG3 (lymphocyte activating 3)
- CD226 (CD226 molecule)
- STX7 (syntaxin 7)
- FZD5 (frizzled class receptor 5)
- FCER1A (Fc epsilon receptor Ia)
- HLA-G (major histocompatibility complex, class I, G)
- NECTIN2 (nectin cell adhesion molecule 2)
- LTA (lymphotoxin alpha)
- ZP3 (zona pellucida glycoprotein 3)
- IL21 (interleukin 21)
- C3 (complement C3)
- CRTAM (cytotoxic and regulatory T cell molecule)
- FCER2 (Fc epsilon receptor II)
- NSD2 (nuclear receptor binding SET domain protein 2)
- NCR3 (natural cytotoxicity triggering receptor 3)
- SH2D1A (SH2 domain containing 1A)
- PAXIP1 (PAX interacting protein 1)
- NOD2 (nucleotide binding oligomerization domain containing 2)
- IL23R (interleukin 23 receptor)
- TNFSF4 (TNF superfamily member 4)
- IL2 (interleukin 2)
- AP1G1 (adaptor related protein complex 1 subunit gamma 1)
- MR1 (major histocompatibility complex, class I-related)
- IL23A (interleukin 23 subunit alpha)
- CLCF1 (cardiotrophin like cytokine factor 1)
- HPX (hemopexin)
- STAT5B (signal transducer and activator of transcription 5B)
- IL12A (interleukin 12A)
- FCER1G (Fc epsilon receptor Ig)
- STAT6 (signal transducer and activator of transcription 6)
- SH2D1B (SH2 domain containing 1B)
- HFE (homeostatic iron regulator)
- HLA-E (major histocompatibility complex, class I, E)
- B2M (beta-2-microglobulin)
- TBX21 (T-box transcription factor 21)
- HLA-F (major histocompatibility complex, class I, F)
- IL12B (interleukin 12B)
- RSAD2 (radical S-adenosyl methionine domain containing 2)
- FOXP3 (forkhead box P3)
- IL12RB1 (interleukin 12 receptor subunit beta 1)
- MALT1 (MALT1 paracaspase)
- MAP3K7 (mitogen-activated protein kinase kinase kinase 7)
- SASH3 (SAM and SH3 domain containing 3)
- AZGP1 (alpha-2-glycoprotein 1, zinc-binding)
- TRAF2 (TNF receptor associated factor 2)
- CADM1 (cell adhesion molecule 1)
- TNF (tumor necrosis factor)
- PVR (PVR cell adhesion molecule)
- TRAF6 (TNF receptor associated factor 6)
- CD40 (CD40 molecule)
- LAMP1 (lysosome associated membrane protein 1)
- P2RX7 (purinergic receptor P2X 7)
- TNFSF13 (TNF superfamily member 13)
- XCL1 (X-C motif chemokine ligand 1)
- PRKCZ (protein kinase C zeta)
- HSPD1 (heat shock protein family D (Hsp60) member 1)
